Organism: Candida albicans SC5314
Source: Gene Ontology annotations
Aspect: molecular function
Evidence codes: IBA biological aspect of ancestor; NAS non-traceable author statement

Genes annotated directly (1):
- HMG1: enables, NAS PMID:14653518; IBA

GO term: hydroxymethylglutaryl-CoA reductase (NADPH) activity
Catalysis of the reaction: (R)-mevalonate + CoA + 2 NADP+ = (S)-3-hydroxy-3-methylglutaryl-CoA + 2 H+ + 2 NADPH.
Identifier: GO:0004420
Parent terms: is a oxidoreductase activity, acting on the CH-OH group of donors, NAD or NADP as acceptor
